Organism: Homo sapiens
Source: DISEASES (Jensen lab), knowledge channel; confidence from 1 to 5

Genes annotated directly (6):
- ACTB (actin beta): confidence 2, AmyCo
- ACTG1 (actin gamma 1): confidence 2, AmyCo
- KRT1 (keratin 1): confidence 3, AmyCo | confidence 4, AmyCo
- KRT14 (keratin 14): confidence 3, AmyCo | confidence 4, AmyCo
- KRT5 (keratin 5): confidence 3, AmyCo | confidence 4, AmyCo
- LGALS7 (galectin 7): confidence 2, AmyCo

Genes annotated directly: confidence 5, MedlinePlus (186):
AADAC AAMP AANAT AARS1 ABCA3 ABCB7 ABL1 AKT1 ALK AMER1 AR ARAF ARID1A ATM BAP1 BARD1 BCR BRAF BRCA1 BRCA2 BRIP1 CALR CASP8 CBFB CCND1
CCNE1 CD82 CDC73 CDH1 CDK6 CDKN1A CDKN2A CHEK2 COL1A1 CREBBP CTLA4 CTNNA1 CTNNB1 CXCR4 CYP19A1 DDR2 DGCR8 DLEC1 DROSHA EGFR EHBP1 ELAC2 ELF3 EP300 EPHB2
ERBB2 ERBB3 ERG ETV1 ETV4 EWSR1 EZH2 FAT1 FCRL4 FEV FGFR2 FGFR3 FGFR4 FIP1L1 FLI1 FLT3 FUS GNAS GNMT H19 HNF1B HOXB13 HRAS IDH1 IDH2
IGF2 IRF1 IRF4 ITGA6 JAK2 KDM6A KEAP1 KIF1B KIT KLF6 KMT2A KMT2B KMT2C KMT2D KRAS LAMA2 LIG4 LMO1 LRP2 LSP1 MAD1L1 MAF MAP2K1 MAP3K1 MAP3K8
MDM2 MED12 MET MPL MRE11 MSMB MSR1 MXI1 MYCN MYD88 MYH11 NBN NDC80 NF1 NOTCH1 NPM1 NRAS NRG1 NUMA1 OPCML ORAI1 PALB2 PBRM1 PCDHA13 PCNT
PDGFB PDGFRA PEG3 PHOX2B PIK3CA PLXNB1 PML POU6F2 PPP2R1B PRKN PTEN PTPN3 PWWP3A RAC1 RAD50 RAD51 RAD51C RAD51D RADIL RAF1 RARA RASSF1 RB1 REST RET
RHOB RIT1 RNASEL RNF43 ROBO2 ROS1 RUNX1 RUNX1T1 SDHA SDHB SDHC SDHD SMAD4 SMARCA4 SMARCB1 SPTAN1 SRD5A2 STAG2 STAT3 STAT5B STIM1 STK11 TBXT TERT TET2
TGFBR1 THPO TOX3 TP53 TSC1 WRN WT1 XRCC2 XRCC3 ZBTB16 ZFHX3

Genes annotated directly: confidence 4, AmyCo (8):
- APCS (amyloid P component, serum)
- APOE (apolipoprotein E)
- SAA2 (serum amyloid A2)
- CALCB (calcitonin related polypeptide beta)
- APOA4 (apolipoprotein A4)
- SAA1 (serum amyloid A1)
- CALCA (calcitonin related polypeptide alpha)
- CHGB (chromogranin B)

Further genes annotated to more specific terms (17):
- PIGA (phosphatidylinositol glycan anchor biosynthesis class A)
- PTCH1 (patched 1)
- LZTR1 (leucine zipper like post translational regulator 1)
- SUFU (SUFU negative regulator of hedgehog signaling)
- BDNF (brain derived neurotrophic factor)
- PAX6 (paired box 6)
- TSC2 (TSC complex subunit 2)
- PRL (prolactin)
- GLI3 (GLI family zinc finger 3)
- ALAS2 (5'-aminolevulinate synthase 2)
- DICER1 (dicer 1, ribonuclease III)
- PIGT (phosphatidylinositol glycan anchor biosynthesis class T)
- TBXAS1 (thromboxane A synthase 1)
- B2M (beta-2-microglobulin)
- TRNT1 (tRNA nucleotidyl transferase 1)
- SLC40A1 (solute carrier family 40 member 1)
- NF2 (NF2, moesin-ezrin-radixin like (MERLIN) tumor suppressor)

Term: organ system cancer
A cancer that is classified based on the organ it starts in.
Identifier: DOID:0050686
Parent terms: is a cancer; is a Neoplasms by Site
Child terms with annotated genes: respiratory system cancer (29); immune system cancer (19); musculoskeletal system cancer (22); integumentary system cancer (8); head and neck cancer (7); breast cancer (26); endocrine gland cancer (26); cardiovascular cancer (2); reproductive organ cancer (50); hematologic cancer (56); nervous system cancer (22); gastrointestinal system cancer (42); urinary system cancer (42); thoracic cancer (26)
